Organism: Homo sapiens
Source: Harmonizome dataset GeneRIF Biological Term Annotations
Set type: biological term
Association: gene-biological term associations from literature-supported statements describing functions of genes
Measurement: association by literature curation

Genes (367):
A2M, ABL1, ACKR1, ADAM12, ADAM15, ADAM17, ADAM8, ADAMTS12, ADD2, ADGRE2, ADIPOQ, ADORA2A, ADORA3, ADRB3, AGER, AGT, AK2, AKT1, AKT2, AMBP, ANGPT1, ANGPT2, ANXA1, APCS, APOA4,
AQP9, ARHGAP1, ARHGAP32, ARHGAP35, ARRB1, AZU1, BAD, BCL2, BCL2A1, BPI, BPIFA1, BSG, BTK, C5, C5AR1, CAMP, CAPN1, CAPNS1, CASP10, CASP3, CASP8, CCL11, CCL2, CD177, CD40LG,
CD44, CD55, CD63, CDC42, CDH5, CDK5, CDK9, CDKN1B, CEACAM1, CEACAM3, CEACAM6, CEACAM8, CEBPA, CEBPB, CEBPD, CEBPE, CFTR, CLCN3, CLU, CMKLR1, CNR2, CPB2, CRP, CRTC2, CSF2,
CSF3, CSF3R, CST3, CTNNB1, CTNND1, CTSG, CTTN, CX3CL1, CX3CR1, CXCL1, CXCL10, CXCL12, CXCL2, CXCL5, CXCL6, CXCL8, CXCL9, CXCR1, CXCR2, CXCR4, CYBA, CYBB, CYTH1, DCN, DECR1,
DEFA1, DEFA3, DEFA5, DEFB4A, DGKA, DGKE, DNASE1, DRAM1, EDN1, EGLN3, ELANE, ENTPD1, F10, F13A1, F2, F2R, F2RL1, F3, FABP1, FAS, FASLG, FASTK, FCAR, FCER1A, FCGR1A,
FCGR2A, FCGR3B, FCN1, FGA, FLOT1, FLOT2, FN1, FOS, FPR1, FPR2, G6PC3, GABARAPL2, GDF15, GFI1, GLRA2, GPR132, HAVCR1, HAVCR2, HAX1, HCAR2, HCLS1, HEXD, HK3, HMGB1, HSPA1A,
HSPB1, ICAM1, ID1, IFNB1, IL10, IL17A, IL17B, IL17F, IL18, IL1A, IL1B, IL1R1, IL1RN, IL6, IL6R, INPP5D, INS, ITGA2B, ITGA9, ITGAL, ITGAM, ITGAX, ITGB1, ITGB2, ITGB3,
JAGN1, JAK2, JAM3, KDR, KLF5, KLK3, KLKB1, LAMP2, LBR, LCN2, LEF1, LEP, LGALS3, LGALS8, LGALS9, LILRB2, LRG1, LSP1, LTB4R, LTB4R2, LTF, LYN, MAP1S, MAP2K2, MAP2K3,
MAP2K6, MAPK1, MAPK14, MAPK3, MAPK8, MAPK9, MAPKAPK2, MARCKS, MCL1, MIR146A, MKNK1, MMP1, MMP2, MMP25, MMP3, MMP8, MMP9, MPO, MTOR, MUC1, MUC4, MUC5AC, MYC, MYLK, N4BP2L2,
NAMPT, NCF1, NCKAP1L, NCR1, NEWENTRY, NFE2L2, NFKB1, NFKBIZ, NKRF, NLRP3, NOD2, NOX1, NOX5, NQO1, NR1H3, NR1I2, OCLN, ORM1, P2RX1, P2RY14, P2RY2, P2RY6, PADI1, PADI4, PAK1,
PCNA, PDE9A, PECAM1, PF4, PGLYRP1, PI3, PIGR, PIK3CD, PIK3CG, PIN1, PLA2G4A, PLAT, PLAU, PLAUR, PLCB4, PLD1, PLG, PLPP6, PML, PPBP, PPIB, PPM1D, PRAM1, PRDX6, PRKAA1,
PRKCA, PRKCB, PRKCD, PROC, PRTN3, PSD, PSMC1, PSMD3, PTAFR, PTGS2, PTK2, PTK2B, PTPN6, PTX3, PXN, RAB27A, RAC1, RAC2, RADIL, RAP1A, RAPGEF1, RARA, RELA, RETN, RHOA,
RICTOR, RMDN3, RPS19, RXRA, S100A4, S100A8, S100A9, SAA1, SDC1, SDC4, SELE, SELL, SELP, SELPLG, SERPINA1, SERPINB1, SERPINE1, SFTPD, SGK1, SIGLEC14, SIGLEC5, SIRPA, SIRPB1, SLC22A17, SLPI,
SNAP23, SOD3, SPAM1, SPHK1, SPI1, SPN, SPP1, SRC, STAT3, STK3, STK4, STOM, SYK, TFPI, TFRC, TGFB1, TGM2, THBS1, THY1, TIMP1, TLR2, TLR4, TLR9, TNF, TNFRSF25,
TNFSF10, TNFSF8, TP73, TREM1, TRPM2, UGT1A1, VAMP2, VAV1, VCAM1, VEGFA, VIM, VNN2, VPS45, VWF, WAS, WASF1, XIAP

Gene list: neutrophil
A granulocyte that is the chief phagocytic white blood cell of the blood. (BRENDA Tissue and Enzyme Source Ontology, BTO_0000130)
